Organism: Homo sapiens
Source: Enrichr library Rummagene transcription factors
Set type: gene sets mined from supplementary tables of open-access papers
Resource: https://rummagene.com/

Genes (38):
- ABL1 (ABL proto-oncogene 1, non-receptor tyrosine kinase)
- CAVIN3 (caveolae associated protein 3)
- CDKN2A (cyclin dependent kinase inhibitor 2A)
- CDKN2B (cyclin dependent kinase inhibitor 2B)
- CLASP2 (cytoplasmic linker associated protein 2)
- CLDN12 (claudin 12)
- CNBP (CCHC-type zinc finger nucleic acid binding protein)
- CYP24A1 (cytochrome P450 family 24 subfamily A member 1)
- DRC9 (dynein regulatory complex subunit 9)
- EGLN1 (egl-9 family hypoxia inducible factor 1)
- ELP6 (elongator acetyltransferase complex subunit 6)
- FAM53C (family with sequence similarity 53 member C)
- FGF14 (fibroblast growth factor 14)
- FOXE3 (forkhead box E3)
- GTSE1 (G2 and S-phase expressed 1)
- KLK6 (kallikrein related peptidase 6)
- KRT77 (keratin 77)
- LBP (lipopolysaccharide binding protein)
- LEPROTL1 (leptin receptor overlapping transcript like 1)
- MGAM (maltase-glucoamylase)
- MYBPH (myosin binding protein H)
- NPEPPS (aminopeptidase puromycin sensitive)
- NUP35 (nucleoporin 35)
- OAF (out at first homolog)
- PLIN3 (perilipin 3)
- PRR15L (proline rich 15 like)
- RAB32 (RAB32, member RAS oncogene family)
- RABGGTA (Rab geranylgeranyltransferase subunit alpha)
- RBM4B (RNA binding motif protein 4B)
- RPL26 (ribosomal protein L26)
- RPL26L1 (ribosomal protein L26 like 1)
- SHMT1 (serine hydroxymethyltransferase 1)
- SLC7A7 (solute carrier family 7 member 7)
- SLIT2 (slit guidance ligand 2)
- TBC1D19 (TBC1 domain family member 19)
- TMCO1 (transmembrane and coiled-coil domains 1)
- TULP2 (TUB like protein 2)
- ZHX1 (zinc fingers and homeoboxes 1)

Gene set: PMC3470785-NIHMS377161-supplement-3.pdf-462-BNC1 BNC1
Study: PMC3470785
